# neural precursor cell proliferation (GO:0061351)

Organism: Homo sapiens
Source: miEAA, GO Annotations indirect mature

microRNAs (108):
- hsa-let-7a-5p
- hsa-miR-106a-5p
- hsa-miR-106b-5p
- hsa-miR-10b-3p
- hsa-miR-1224-3p
- hsa-miR-1234-3p
- hsa-miR-1237-3p
- hsa-miR-1248
- hsa-miR-1250-3p
- hsa-miR-125a-3p
- hsa-miR-1262
- hsa-miR-128-3p
- hsa-miR-1304-3p
- hsa-miR-1307-3p
- hsa-miR-145-5p
- hsa-miR-153-5p
- hsa-miR-17-5p
- hsa-miR-1825
- hsa-miR-193b-3p
- hsa-miR-199a-5p
- hsa-miR-199b-5p
- hsa-miR-20a-5p
- hsa-miR-20b-5p
- hsa-miR-302a-3p
- hsa-miR-302b-3p
- hsa-miR-302c-3p
- hsa-miR-302d-3p
- hsa-miR-302e
- hsa-miR-3115
- hsa-miR-3116
- hsa-miR-3124-3p
- hsa-miR-3180-5p
- hsa-miR-329-3p
- hsa-miR-362-3p
- hsa-miR-3690
- hsa-miR-371a-5p
- hsa-miR-371b-5p
- hsa-miR-372-3p
- hsa-miR-372-5p
- hsa-miR-373-3p
- hsa-miR-373-5p
- hsa-miR-378a-5p
- hsa-miR-3925-3p
- hsa-miR-3934-5p
- hsa-miR-3941
- hsa-miR-3973
- hsa-miR-4252
- hsa-miR-4279
- hsa-miR-4284
- hsa-miR-4330
- hsa-miR-4433a-3p
- hsa-miR-450b-5p
- hsa-miR-4638-3p
- hsa-miR-4638-5p
- hsa-miR-4668-5p
- hsa-miR-4683
- hsa-miR-4701-3p
- hsa-miR-4712-5p
- hsa-miR-4757-5p
- hsa-miR-4768-3p
- hsa-miR-4772-3p
- hsa-miR-4786-5p
- hsa-miR-4793-3p
- hsa-miR-508-5p
- hsa-miR-5186
- hsa-miR-518a-5p
- hsa-miR-5195-3p
- hsa-miR-519d-3p
- hsa-miR-520a-3p
- hsa-miR-520b-3p
- hsa-miR-520c-3p
- hsa-miR-520d-3p
- hsa-miR-520e-3p
- hsa-miR-520g-3p
- hsa-miR-520h
- hsa-miR-526b-3p
- hsa-miR-526b-5p
- hsa-miR-527
- hsa-miR-548aw
- hsa-miR-5696
- hsa-miR-578
- hsa-miR-579-3p
- hsa-miR-603
- hsa-miR-616-5p
- hsa-miR-627-3p
- hsa-miR-640
- hsa-miR-6502-3p
- hsa-miR-6512-3p
- hsa-miR-664b-3p
- hsa-miR-6720-5p
- hsa-miR-6736-5p
- hsa-miR-6741-3p
- hsa-miR-6744-3p
- hsa-miR-6790-3p
- hsa-miR-6800-3p
- hsa-miR-6821-3p
- hsa-miR-6849-3p
- hsa-miR-6868-3p
- hsa-miR-6888-5p
- hsa-miR-6890-3p
- hsa-miR-7107-5p
- hsa-miR-764
- hsa-miR-770-5p
- hsa-miR-7703
- hsa-miR-8485
- hsa-miR-891b
- hsa-miR-93-5p
- hsa-miR-940
